# CDKL2 (cyclin dependent kinase like 2)

Organism: Homo sapiens
Source: KEA3, prePPI library
Content: binding partners predicted by PrePPI

Interacting proteins (314):
AAK1, ABL2, ACVR1, ACVR1B, ACVR1C, ACVR2A, ACVR2B, AKT1, AKT3, ALK, AMHR2, APC, APP, AR, ASB1, ATM, AURKA, AURKB, AURKC, AXIN1, BMPR1A, BMPR1B, BMPR2, BMX, BRAF,
BRCA1, BRSK1, BUB1B, CAMK1, CAMK1D, CAMK2A, CAMK2D, CAMK2G, CAMKK1, CAMKK2, CAMKV, CASK, CBL, CCNA1, CCNA2, CCNB1, CCND1, CCND2, CCND3, CCNE1, CCNF, CCNG1, CCNP, CDC37, CDC42BPG,
CDK1, CDK14, CDK2, CDK20, CDK4, CDK5R1, CDK7, CDK9, CDKL1, CDKL2, CDKL3, CDKL4, CHUK, CILK1, CIT, CNTD1, COBL, CSNK1A1, CSNK1E, CSNK1G1, CSNK1G2, CSNK1G3, CSNK2A1, CSNK2A2, CTNNB1,
DAPK1, DAPK3, DCLK1, DCLK2, EGFR, EP300, EPHA10, EPHA6, ERBB3, ERBB4, ERN2, ESR1, FGFR2, FKBP4, FRY, FYN, GRK1, GRK2, GRK4, GRK5, GSK3A, GSK3B, GUCY2F, HIPK3, HIPK4,
HSP90AA1, HUNK, IGF1R, IKBKB, IKBKE, ILK, INSR, IRAK1, ITK, JAK3, KALRN, KDR, KIT, KRTAP11-1, KSR1, LATS1, LATS2, LCK, LIMK1, LIMK2, LMTK3, LRRK1, LRRK2, LTK, LYN,
MAK, MAP2K1, MAP2K3, MAP2K4, MAP2K5, MAP2K6, MAP2K7, MAP3K1, MAP3K10, MAP3K11, MAP3K12, MAP3K13, MAP3K14, MAP3K15, MAP3K19, MAP3K2, MAP3K20, MAP3K21, MAP3K3, MAP3K4, MAP3K5, MAP3K7, MAP3K8, MAP4K1, MAP4K5,
MAPK1, MAPK11, MAPK12, MAPK15, MAPK3, MAPK4, MAPK6, MAPK7, MAPK8, MAPK8IP1, MAPK8IP3, MAPKAPK5, MARK1, MARK2, MARK3, MARK4, MAST1, MAST2, MAST3, MAST4, MATK, MED1, MELK, MKNK1, MKNK2,
MUSK, MYLK, MYLK2, MYLK3, MYO3A, NEK1, NEK10, NEK11, NEK2, NEK3, NEK4, NEK5, NEK6, NEK7, NEK8, NEK9, NIM1K, NOTCH1, NPHP1, NR0B1, NRBP1, NRBP2, NRK, NTRK3, NUAK1,
NUAK2, OBSCN, OXSR1, PAK1, PAK2, PAK3, PAK4, PBK, PDGFRA, PDIK1L, PDPK1, PDPK2P, PEAK1, PHKG1, PHKG2, PIM3, PKDCC, PKMYT1, PKN1, PKN3, PLK1, PLK3, PLK4, PLS3, PNCK,
PRKAA1, PRKAA2, PRKACA, PRKACB, PRKACG, PRKCA, PRKCB, PRKCD, PRKCE, PRKCG, PRKCI, PRKCQ, PRKCZ, PRKD1, PRKD2, PRKD3, PRKG1, PRKG2, PRKY, PSKH1, PSKH2, PTK2B, PTK6, PXK, RAF1,
RAPH1, RIOK3, RIPK1, RIPK2, RIPK3, RPS6KA1, RPS6KA2, RPS6KA3, RPS6KA4, RPS6KA5, RPS6KA6, RPS6KB1, RPS6KB2, SCYL1, SCYL2, SGK1, SGK2, SGK3, SIK3, SIRT1, SLK, SNRK, SOX2, SPEG, SRC,
SRPK2, STAT5A, STAT5B, STK11, STK17A, STK24, STK25, STK26, STK32A, STK32B, STK32C, STK33, STK35, STK38L, STK4, STRADB, TAOK2, TAOK3, TESK1, TGFBR1, TLK2, TNK2, TRIB1, TRIB2, TRIB3,
TRIO, TSSK1B, TSSK2, TSSK4, TSSK6, ULK1, ULK2, ULK4, WNK2, WNK3, WNK4, YWHAE, YWHAQ, YWHAZ
